# ZSCAN30 (zinc finger and SCAN domain containing 30)

Organism: Homo sapiens
Source: ChEA3 tissue library, brain
Content: genes co-expressed with the factor in samples of this tissue

Co-expressed genes (300):
FRK FAM241A RPAP2 MIPOL1 ASTN2 FSIP2 XAF1 ADAM32 TMEM212 NOPCHAP1 KYNU SULT1B1 ZNF471 SHISA9 FBXO15 FAM228B RP11-536C10.3 WDPCP BLOC1S6 NEDD4 ODF2L SFT2D2 SZT2 CCDC144A CFLAR
KIAA1328 INTU ANKRD36C CFAP69 ADAMTSL3 KPNA5 TMEM45A HTN1 SOD2 TBC1D8B MYLK3 ATP9B KCNE4 ZC3H11D TIGD1 CLN5 MORC4 HLA-DQA1 CYSLTR1 SPTLC3 CCDC144BP REL ANKRD36 ACOT11 ATP10B
PARP15 KLRD1 ANKRD36BP2 REXO1L1P RP11-749H20.3 ANKRD36B FCRL5 CCDC125 TCAF2 DNAJC10 TMEM182 CCDC88A ERVW-1 ARHGAP15 CYP3A5 TRAPPC3L MAB21L3 GADL1 AL023806.1 ABCA9 AP000769.1 RASEF CFAP54 ASB3 ATXN3
B4GALNT2 CAPS2 TPH2 ABCC9 PNISR AHI1 TTN ZNF638 AP002962.1 EPPIN MAGI2 BDP1 AKR1B15 DMD NXNL2 ORC4 OPHN1 CCDC122 CCDC144CP PUS7L ZNF37A FAM153B CCDC30 PEAK1 ANKRD20A5P
CSPG4P12 PCDHA4 POTEC C4BPB SPATA6L UNC80 CYB5R4 RP11-153M7.3 ZNF37BP TFPI CYP46A1 HTN3 UBE3A RDH16 TOGARAM2 SHPRH KCNV1 CPLANE1 ABCA6 CHD9 RNPC3 PCLO SMG1 ACSM2A ERC2
CSMD1 CCDC169 TBC1D32 NTRK3 AC008072.1 RP11-124L9.2 LDHAL6CP APOL4 JMJD1C NAV3 ALPK1 ANKRD26 REV3L ANKRD12 PLEKHA5 HYDIN2 VPS13B DMAC1P1 UGGT2 ANKRD20A3P N4BP2L2 MPV17L ADGRB3 IGFL4 CCDC171
ANKRD20A1 GOLGA8B ABO RP11-556G22.1 CEP290 GBP4 GOLGA8A RP11-484L7.2 RSRP1 MCF2L2 BAZ2B PPFIA2 DPY19L2P1 MYORG NEMF ZNF519 FAM153A PGM5P2 SRD5A1 SLFN12L GOLGB1 WTIP RP11-47I22.4 ANKRD20A2P CCDC90B
PPP1R12A SCART1 RP11-455G16.1 DST TAOK3 FTO NBEA CH17-472G23.4 VPS13C TECRL ZNF562 NPIPB5 CCPG1 LUC7L3 KMT2C SMG1P1 SLC22A25 SNTG1 LCLAT1 AL596220.1 STK3 FLRT2 RGPD5 POLR2J3 RP11-526A4.1
TPTEP1 FMO5 ARID4A CTD-2554C21.2 C4orf50 ACSM2B GCC2 ZNF670-ZNF695 AL354822.1 POU2AF1 SLC38A6 LRRC7 MACF1 RBM25 BMS1P1 DLGAP2 HELB MTRFR PCNT PPIP5K2 SLC22A24 GRIA2 EYS GRIK2 LINC02898
EFHC1 EFCAB6 CATSPER2 SHC4 RP5-926E3.1 SYNE1 MCTP2 MBD5 NFAT5 CCDC66 DMTF1 GRM7 RAPGEF2 DELEC1 RP1-76C18.1 KMT2E KALRN GALR1 ANKRD26P3 HACE1 USP33 ARHGAP21 DNAH6 ANKRD20A19P TBC1D8
CSMD3 ZNF382 TTC3 IQCF3 GSTO2 ZNF292 CDC42BPA RYR3 SREK1 COL24A1 KCNB1 SLC14A2 ABCA5 CLIP1 GLB1L3 TEX35 ASPA KIAA2012 USP17L2 RUFY2 SNX18P3 SMG1P3 CCDC180 OPRM1 PCM1
PDE4DIP USP17L11 HLA-V OGA RGPD6 RP11-216M21.1 ZBTB20 CMYA5 SPP2 HTRA4 DZIP3 RP11-307A17.2 ANKRD30B DNAH7 GRIA3 DDHD1 FAM153CP MTUS2 C8orf34 TANC2 PCDH9 DENND3 ZNF736 HSD17B2 LST1
